# AUNIP

Organism: Homo sapiens
Source: miEAA, NPInter mature

microRNAs (18):
hsa-miR-23c, hsa-miR-532-3p, hsa-miR-365a-3p, hsa-miR-486-3p, hsa-miR-23b-3p, hsa-miR-30d-3p, hsa-miR-219a-5p, hsa-miR-214-5p, hsa-miR-4782-5p, hsa-miR-543, hsa-miR-493-5p, hsa-miR-30e-3p, hsa-miR-23a-3p, hsa-miR-30b-3p, hsa-miR-542-3p, hsa-miR-130a-3p, hsa-miR-181b-3p, hsa-miR-365b-3p
